GO term: fructose 1,6-bisphosphate 1-phosphatase activity
Species: Xenopus tropicalis
Database: Gene Ontology annotations
Description: Catalysis of the reaction: D-fructose 1,6-bisphosphate + H2O = D-fructose 6-phosphate + phosphate.
Identifier: GO:0042132
Parent terms: is a sugar-phosphatase activity
Aspect: molecular function
Evidence codes: IBA biological aspect of ancestor; IEA electronic annotation

Genes annotated directly (4):
- fbp1 (fructose-bisphosphatase 1): enables, IEA; IBA
- fbp1l (fructose-1,6-bisphosphatase 1-like): enables, IEA
- fbp2 (fructose-bisphosphatase 2): enables, IEA; IBA
- LOC116406747 (fructose-1,6-bisphosphatase 1-like): enables, IBA
